Organism: Homo sapiens
Source: GeneSigDB
Tissue: Breast
Study organism: Human
Platform: affy_U133Plus2
Source paper: PMID 19266279, ST21

Genes (30):
ANLN, BUB1, BUB3, CCNB1, CDK1, CDKN3, CENPA, CENPF, CENPU, CKS2, DPP3, DTL, FOXM1, JPT1, KPNA2, MELK, NDC80, NME1-NME2, NUSAP1, PAFAH1B3, PBK, PCNA, PRC1, RACGAP1, RRM2,
SMC4, SQLE, TK1, TOP2A, TYMS

Signature: Breast_Chen09_30genes
Supplementary Table 2: A list of 30 malignancy-risk genes for RT-PCR validation
